Organism: Candida albicans SC5314
Source: Candida Genome Database phenotype annotations

Genes whose perturbation gives this phenotype (42):
- AHR1 (Zn(II)2Cys6 transcription factor AHR1): null, heterozygous diploid, classical genetics PMID:40779608; null, homozygous diploid, classical genetics, increased frequency of white-to-opaque switch and stabilized opaque phase PMID:21315072; overexpression, homozygous diploid, classical genetics, increased frequency of opaque-to white switch PMID:21315072
- BCY1 (cAMP-dependent protein kinase regulatory subunit): null, homozygous diploid, classical genetics, increased frequency of white-to-opaque switching on Lee's GlcNAc medium PMID:28105026
- BRG1 (GATA-type transcription factor BRG1): null, homozygous diploid, classical genetics, GlcNAc + 5% CO2, increases from almost none to ~80% PMID:37811798
- CAC2 (Cac2p): null, homozygous diploid, classical genetics, induced by GlcNAc PMID:23417560
- CPP1 (tyrosine/serine/threonine protein phosphatase): null, homozygous diploid, classical genetics, N-acetylglucosamine medium, white-to-opaque switching PMID:28431022
- CZF1 (Zn(II)2Cys6 transcription factor CZRF1): misexpression, heterozygous diploid, classical genetics, MTLa/MTLa background, white-to-opaque switching PMID:19200725; misexpression, heterozygous diploid, classical genetics, white-to-opaque switching PMID:18551173; overexpression, unknown ploidy, classical genetics, white-to-opaque switching PMID:9593148
- EFG1 (KilA-N domain-containing central transcriptional regulator EFG1): overexpression, heterozygous diploid, classical genetics, opaque-to-white switching PMID:10456912; null, heterozygous diploid, classical genetics PMID:40779608; null, homozygous diploid, classical genetics, GlcNAc , 37 deg, 5% CO2, white-to-opaque switching frequency PMID:30996111; 1 more
- EFH1 (KilA-N domain-containing transcriptional regulator EFH1): overexpression, heterozygous diploid, classical genetics, opaque-to-white switching PMID:15218092
- FUN30: overexpression, homozygous diploid, classical genetics, overexpression leads to nearly 100% switching PMID:36896644
- HAT1 (histone acetyltransferase catalytic subunit): null, homozygous diploid, classical genetics PMID:23075292
- HAT2 (Hat2p): null, homozygous diploid, classical genetics PMID:23075292
- HBR1 (nucleoside-triphosphatase): null, heterozygous diploid, classical genetics, opaque-to-white switching PMID:15189997
- HDA1 (histone deacetylase): null, homozygous diploid, classical genetics, MTLa/MTLa background, white-to-opaque switching PMID:19555456; null, homozygous diploid, classical genetics, white-to-opaque switching PMID:11404352
- HST3 (NAD-dependent histone deacetylase): null, heterozygous diploid, classical genetics, mutants display increased white-to-opaque switching PMID:21749487
- KAR3 (Kar3p): null, homozygous diploid, classical genetics, white-to-opaque switching PMID:19458191
- NAT4 (Nat4p): null, homozygous diploid, classical genetics, MTLa/MTLa background, opaque-to-white switching PMID:19555456
- OFI1 (Ofi1p): overexpression, homozygous diploid, classical genetics PMID:25757952; overexpression, homozygous diploid, classical genetics, OE promotes opaque cell formation in MTLa/alpha heterozygotes in the absence of induction PMID:38167837
- OFR1 (Ofr1p): null, homozygous diploid, classical genetics, YCB-GlcNAc agar medium PMID:27118591
- PEP12 (SNAP receptor): null, homozygous diploid, classical genetics, on Lee's glucose medium, from opaque to white PMID:40083411; null, homozygous diploid, classical genetics, on Lee's GlcNAc medium, from white to opaque PMID:40083411
- PEP7 (Pep7p): null, homozygous diploid, classical genetics, on Lee's glucose medium, from opaque to white PMID:40083411; null, homozygous diploid, classical genetics, on Lee's GlcNAc medium, from white to opaque PMID:40083411
- PHO15 (4-nitrophenylphosphatase): null, homozygous diploid, classical genetics, MTLa/MTLa background, opaque-to-white switching PMID:19555456
- PHO23 (Pho23p): null, homozygous diploid, classical genetics, MTLa/MTLa background, white-to-opaque switching; slight increase PMID:17880264
- RAD51 (recombinase): null, homozygous diploid, classical genetics, white-to-opaque switching PMID:19458191
- RAD52 (recombinase): null, homozygous diploid, classical genetics, white-to-opaque switching PMID:19458191
- RPD3 (Rpd3p): null, homozygous diploid, classical genetics, both white-to-opaque and opaque-to-white switching PMID:11443097
- RPD31 (histone deacetylase): null, homozygous diploid, classical genetics, MTLa/MTLa background, white-to-opaque switching PMID:19555456
- RTT109 (H3 histone acetyltransferase): null, homozygous diploid, classical genetics, induced by GlcNAc PMID:23417560
- SET1 (histone methyltransferase): null, homozygous diploid, classical genetics, MTLa/MTLa background, white-to-opaque switching PMID:19555456
- SFL2 (Sfl2p): null, homozygous diploid, classical genetics, GlcNAc , 37 deg, 5% CO2, white-to-opaque switching frequency PMID:30996111
- SIR2 (Sir2p): null, homozygous diploid, classical genetics, switching among variant colony morphologies PMID:10228170; null, homozygous diploid, classical genetics, increased switching in the original BWP17 background but not a reconstructed background PMID:38446018; repressible, heterozygous diploid, classical genetics, switching among variant colony morphologies PMID:10228170
- SSN6 (transcription regulator): null, heterozygous diploid, classical genetics PMID:40779608; gain of function, homozygous diploid, competitive growth, mutant protein appears hyperactive in switching to the white state PMID:41910388
- SWR1 (chromatin-remodeling protein): null, homozygous diploid, classical genetics, in 20% CO2 stimulation at 25 deg C PMID:40988556
- TPK1 (cAMP-dependent protein kinase catalytic subunit TPK1): null, homozygous diploid, classical genetics PMID:28370450
- UBI4 (ubiquitin): repressible, heterozygous diploid, classical genetics, increased frequency of phenotypic switching PMID:12742065
- UME6 (Zn(II)2Cys6 transcription factor UME6): null, homozygous diploid, classical genetics, GlcNAc + 5% CO2, increases from almost none to ~80% PMID:37811798
- VPS21 (Rab family GTPase): reduction of function, homozygous diploid, classical genetics PMID:40083411; null, homozygous diploid, classical genetics, Lee's GlcNAc medium, from white to opaque but not vice versa PMID:40083411
- VPS3: null, homozygous diploid, classical genetics, on Lee's glucose medium, from opaque to white PMID:40083411; null, homozygous diploid, classical genetics, on Lee's GlcNAc medium, from white to opaque PMID:40083411
- VPS9: null, homozygous diploid, classical genetics, on Lee's GlcNAc medium, from white to opaque PMID:40083411
- WH11 (Wh11p): misexpression, unknown ploidy, classical genetics, opaque-to-white switching PMID:9353021
- WOR1 (transcription factor WOR1): overexpression, heterozygous diploid, classical genetics, all white cells convert to opaque upon ectopic expresssion PMID:16905649; overexpression, heterozygous diploid, classical genetics, white-to-opaque switching PMID:16899543
- WOR3 (Wor3p): overexpression, homozygous diploid, classical genetics, WOR3 overexpression in white cells at 25 degrees C results in mass switching to the opaque cell type PMID:23610392
- YAF9 (Yaf9p): null, homozygous diploid, classical genetics, in 20% CO2 stimulation at 25 deg C PMID:40988556

Phenotype: phenotypic switching: increased
The ability to undergo a reversible change from one distinct phenotype to another, resulting from changes in gene expression rather than from mutation. Cells in a specific phenotypic state have a distinct cellular morphology, which may be reflected in distinct colony morphology and different cellular properties, such as the ability to mate. A well-known example of phenotypic switching is the white-opaque switch of Candida albicans.
